Organism: Homo sapiens
Source: Gene Ontology annotations
Aspect: cellular component
Further genes annotated only to more specific terms: 308
Evidence codes: IDA direct assay; IEA electronic annotation; TAS traceable author statement

Genes annotated directly (4):
- TF (transferrin): located in, IDA PMID:15880641
- HFE (homeostatic iron regulator): located in, IDA PMID:15880641
- DOCK7 (dedicator of cytokinesis 7): located in, TAS PMID:16982419
- SLC11A2 (solute carrier family 11 member 2): located in, IDA PMID:15880641

Genes annotated directly: located in, IEA (12):
EDN1 ITGA2 ADCY10 KCNQ1 ITGA1 ITGA6 CLRN1 GKN2 MPP4 PRCP KRT14 FAP

GO term: basal part of cell
The region of a cell situated near the base. For example, in a polarized epithelial cell, the basal surface rests on the basal lamina that separates the epithelium from other tissue.
Identifier: GO:0045178
Parent terms: is a cellular anatomical structure
Child terms with annotated genes: basal plasma membrane (306); basal cortex (5); basolateral part of cell (2)
